Organism: Homo sapiens
Source: Enrichr library Rummagene signatures
Set type: gene sets mined from supplementary tables of open-access papers
Resource: https://rummagene.com/

Labelled down (19):
- GAMT (guanidinoacetate N-methyltransferase)
- TMSB10 (thymosin beta 10)
- CD8A (CD8 subunit alpha)
- CD164 (CD164 molecule)
- PRKCQ (protein kinase C theta)
- LGMN (legumain)
- VAMP5 (vesicle associated membrane protein 5)
- NEFL (neurofilament light chain)
- AOC3 (amine oxidase copper containing 3)
- CASP3 (caspase 3)
- PRDX1 (peroxiredoxin 1)
- LYN (LYN proto-oncogene, Src family tyrosine kinase)
- VPS37A (VPS37A subunit of ESCRT-I)
- CETN2 (centrin 2)
- LIFR (LIF receptor subunit alpha)
- NELL1 (neural EGFL like 1)
- NFKBIE (NFKB inhibitor epsilon)
- KLK4 (kallikrein related peptidase 4)
- GSAP (gamma-secretase activating protein)

Gene set: PMC9292367-ALZ-18-88-s001.xlsx-Apx5 ADSexAgedrugsAPOE4 effects-Down-regulated In AD Female Aged AD Drug Users APOE4 Carriers
Study: PMC9292367
